Organism: Homo sapiens
Source: miEAA, miRTarBase mature

microRNAs (126):
hsa-miR-598-3p hsa-miR-6880-5p hsa-miR-5087 hsa-miR-206 hsa-miR-6507-3p hsa-let-7c-3p hsa-miR-4801 hsa-miR-1267 hsa-miR-130b-5p hsa-miR-5186 hsa-miR-6766-5p hsa-miR-1197 hsa-miR-4303 hsa-miR-4743-3p hsa-miR-5694 hsa-miR-4681 hsa-miR-3654 hsa-miR-6839-3p hsa-miR-363-5p hsa-miR-129-5p hsa-miR-6797-5p hsa-miR-370-5p hsa-miR-125b-2-3p hsa-miR-6761-5p hsa-miR-8071
hsa-miR-483-5p hsa-miR-1266-3p hsa-miR-374a-5p hsa-miR-2681-5p hsa-miR-4483 hsa-miR-3165 hsa-miR-423-3p hsa-miR-4282 hsa-miR-1293 hsa-miR-153-5p hsa-miR-8061 hsa-miR-548at-5p hsa-miR-5585-3p hsa-miR-1193 hsa-miR-3940-5p hsa-miR-4251 hsa-miR-4795-5p hsa-miR-889-5p hsa-miR-4495 hsa-miR-4306 hsa-miR-452-3p hsa-miR-1243 hsa-miR-5692a hsa-miR-4520-3p hsa-miR-1262
hsa-miR-4731-3p hsa-miR-6756-5p hsa-miR-624-3p hsa-miR-3925-5p hsa-miR-4279 hsa-miR-4701-3p hsa-miR-6128 hsa-miR-3662 hsa-miR-133a-3p hsa-miR-616-3p hsa-miR-29b-1-5p hsa-miR-4644 hsa-miR-1249-5p hsa-miR-4789-3p hsa-miR-744-5p hsa-miR-3163 hsa-miR-7152-5p hsa-miR-4445-5p hsa-miR-6885-3p hsa-miR-5192 hsa-miR-1250-3p hsa-miR-3140-3p hsa-miR-4760-5p hsa-miR-3613-3p hsa-miR-615-3p
hsa-miR-296-3p hsa-miR-3148 hsa-miR-367-5p hsa-miR-4507 hsa-miR-423-5p hsa-miR-329-5p hsa-miR-5687 hsa-miR-6804-5p hsa-miR-92a-1-5p hsa-miR-185-5p hsa-miR-6755-3p hsa-miR-4773 hsa-miR-1-3p hsa-miR-4671-5p hsa-miR-629-3p hsa-miR-3121-5p hsa-miR-6740-5p hsa-miR-1228-3p hsa-miR-499a-3p hsa-miR-7-2-3p hsa-miR-6745 hsa-miR-377-3p hsa-miR-4725-5p hsa-miR-548c-3p hsa-miR-613
hsa-miR-6741-5p hsa-miR-4520-2-3p hsa-miR-378a-3p hsa-miR-651-3p hsa-miR-133b hsa-miR-4734 hsa-miR-7-1-3p hsa-miR-760 hsa-miR-374b-5p hsa-miR-6736-5p hsa-miR-4652-3p hsa-miR-5587-5p hsa-miR-3919 hsa-miR-545-3p hsa-miR-6515-5p hsa-miR-5701 hsa-miR-4750-3p hsa-miR-3621 hsa-miR-376a-5p hsa-miR-5571-5p hsa-miR-4329 hsa-miR-512-5p hsa-miR-548p hsa-miR-1468-3p hsa-miR-7847-3p
hsa-miR-499b-3p

microRNA set: PTMA
